Fanconi anemia complementation group T
Homo sapiens, GenCC gene-disease validity submissions

Identifier: MONDO:0014638

Genes (1):
- UBE2T (ubiquitin conjugating enzyme E2 T): strong (autosomal recessive, Labcorp Genetics (formerly Invitae)) PMID:26046368 PMID:26085575; strong (autosomal recessive, G2P) PMID:26046368; strong (autosomal recessive, PanelApp Australia) PMID:26046368
